precatalytic spliceosome
Danio rerio, Gene Ontology annotations

A spliceosomal complex that is formed by the recruitment of a preassembled U5-containing tri-snRNP to the prespliceosome. Although all 5 snRNPs are present, the precatalytic spliceosome is catalytically inactive. The precatalytic spliceosome includes many proteins in addition to those found in the associated snRNPs.

Identifier: GO:0071011
Parent terms: is a spliceosomal complex
Child terms with annotated genes: U2-type precatalytic spliceosome (7)
Aspect: cellular component
Evidence codes: IBA biological aspect of ancestor

Genes annotated directly: part of, IBA (14):
lsm3, lsm8, prpf31, prpf38a, prpf38b, rbmx, rbmx2, sf3b4, smu1a, smu1b, snrnp27, snrnp35, snrpe, snrpg

Further genes annotated to more specific terms (3):
cwc22, cwc27, sf3b3
